Disease: Simpson-Golabi-Behmel syndrome type 2
Species: Homo sapiens
Database: GenCC gene-disease validity submissions
Identifier: MONDO:0010265

Genes (1):
- OFD1 (OFD1 centriole and centriolar satellite protein): limited (x-linked, G2P) PMID:16783569
